ZNF395 (Homo sapiens): relations recorded in curated interaction databases

ZNF395 interacts with BTRC (BioGRID) [PMID 25900982, 26091241, 33961781]; ELAVL1 (BioGRID) [PMID 19322201]; FBXW11 (BioGRID) [PMID 25332235, 25515538, 25900982, 26091241, 33961781]; H2AC4 (IntAct/BioGRID) [PMID 30021884]; H2AC8 (IntAct/BioGRID) [PMID 30021884]; H3-4 (IntAct/BioGRID) [PMID 30021884]; H4C1 (BioGRID) [PMID 30804502]; H4C11 (BioGRID) [PMID 30804502]; H4C12 (BioGRID) [PMID 30804502]; H4C13 (BioGRID) [PMID 30804502]; H4C14 (BioGRID) [PMID 30804502]; H4C15 (BioGRID) [PMID 30804502]; H4C16 (BioGRID) [PMID 30804502]; H4C2 (BioGRID) [PMID 30804502]; H4C3 (BioGRID) [PMID 30804502]; H4C4 (BioGRID) [PMID 30804502]; H4C5 (BioGRID) [PMID 30804502]; H4C6 (BioGRID) [PMID 30804502]; H4C8 (BioGRID) [PMID 30804502]; H4C9 (BioGRID) [PMID 30804502]; HDAC1 (BioGRID) [PMID 17897615]; SAP30 (BioGRID) [PMID 17897615]; TOP3B (BioGRID) [PMID 35748872]; WASL (BioGRID) [PMID 21988832]; YWHAB (IntAct/BioGRID) [PMID 17531190, 28514442, 33961781].
ZNF395 interacts with YWHAE (BioGRID) [PMID 33961781, 35271311]; YWHAG (BioGRID) [PMID 33961781, 35271311]; YWHAH (IntAct/BioGRID) [PMID 28514442, 33961781]; YWHAQ (BioGRID) [PMID 33961781]; YWHAZ (BioGRID) [PMID 33961781, 35271311].